microRNA set: positive regulation of mitochondrial electron transport, NADH to ubiquinone (GO:1902958)
Species: Homo sapiens
Database: miEAA, GO Annotations indirect mature

microRNAs (40):
- hsa-miR-4539
- hsa-miR-4478
- hsa-miR-6515-3p
- hsa-miR-3125
- hsa-miR-3118
- hsa-miR-4735-3p
- hsa-miR-18b-5p
- hsa-miR-7705
- hsa-miR-3674
- hsa-miR-27b-3p
- hsa-miR-1285-5p
- hsa-miR-4521
- hsa-miR-185-5p
- hsa-miR-5680
- hsa-miR-103b
- hsa-miR-92b-3p
- hsa-miR-222-3p
- hsa-miR-5002-3p
- hsa-miR-26b-5p
- hsa-miR-21-5p
- hsa-miR-4644
- hsa-miR-18a-5p
- hsa-miR-3916
- hsa-miR-6806-5p
- hsa-miR-27a-3p
- hsa-miR-4306
- hsa-miR-6859-5p
- hsa-miR-3929
- hsa-miR-194-3p
- hsa-miR-92a-3p
- hsa-miR-134-5p
- hsa-miR-210-3p
- hsa-miR-135b-3p
- hsa-miR-6815-3p
- hsa-miR-203a-3p
- hsa-miR-5693
- hsa-miR-5192
- hsa-miR-4276
- hsa-miR-147b-3p
- hsa-miR-4438
